acyltransferase activity
Schizosaccharomyces pombe, Gene Ontology annotations

Catalysis of the transfer of an acyl group from one compound (donor) to another (acceptor).

Identifier: GO:0016746
Synonyms: transferase activity, transferring acyl groups
Parent terms: is a transferase activity
Child terms with annotated genes: acyltransferase activity, transferring groups other than amino-acyl groups (74); aminoacyltransferase activity (98); acyltransferase activity, acyl groups converted into alkyl on transfer (6); amino acid acyltransferase activity (5)
Aspect: molecular function
Evidence codes: IBA biological aspect of ancestor; IEA electronic annotation

Genes annotated directly (1):
- mlg1 (1-acylglycerol-3-phosphate acyltransferase): enables, IEA; IBA

Genes annotated directly: enables, IEA (12):
- lat1 (dihydrolipoamide S-acetyltransferase E2 Lat1)
- fas2 (fatty acid synthase alpha subunit Fas2)
- gwt1 (glucosaminyl-phosphotidylinositol O-acyltransferase)
- slc1 (1-acylglycerol-3-phosphate O-acyltransferase Slc1)
- erg10 (acetyl-CoA C-acetyltransferase Erg10)
- cem1 (3-oxoacyl-)
- vps66 (acyltransferase)
- sib3 (siderophore-iron biosynthesis protein)
- hcs1 (3-hydroxy-3-methylglutaryl-CoA synthase)
- kgd2 (dihydrolipoyllysine-residue succinyltransferase)
- pdx1 (pyruvate dehydrogenase Pdx1)
- sct1 (glycerol-3-phosphate O-acyltransferase)

Further genes annotated to more specific terms (168):
aca1, acl1, acl2, aga1, aim22, akr1, ale1, apc10, apc11, are1, are2, arg6, asr1, ate1, atg10, atg12, atg16, atg3, atg5, bop1, brl1, brl2, cit1, cld1, cps3,
cwf24, cyp8, cys2, dbl4, dbl5, dcn1, dga1, dma1, doa10, dsc1, dsc2, elo1, elo2, elp3, erf2, eso1, fas1, gcn5, gid2, gid9, gna1, gpc1, gup1, hat1, hel2,
hem1, hop1, hrd1, hst2, hst4, hul5, hus5, ipa1, irc20, itt1, kae1, lac1, lag1, lcb1, lcb2, leu3, lip2, lys4, mct1, met6, meu34, mlo2, mms2, mot2, mpe1,
mst1, mst2, mug30, myr1, naa10, naa20, naa30, naa40, naa50, nat10, nse1, nse2, pas4, pcs2, pep3, pex12, pfa3, pfa5, pgp1, pib1, plh1, pli1, pmh1, pqr1, prp19,
ptr1, pub1, pub2, pub3, pvg1, rad8, rbx1, rfp1, rhp16, rhp18, rhp6, rkr1, rnf10, rnf13, rnf170, rrp1, rrp2, rtt109, san1, sdg1, sea3, sea4, sfc9, sir2, slx8,
snt2, SPOM_SPAC1002.07C, SPOM_SPAC1039.08, SPOM_SPAC11D3.02C, SPOM_SPAC12B10.01C, SPOM_SPAC16A10.03C, SPOM_SPAC16E8.13, SPOM_SPAC18B11.03C, SPOM_SPAC18B11.09C, SPOM_SPAC2F3.16, SPOM_SPAC56E4.07, SPOM_SPAC9.02C, SPOM_SPBC1271.07C, SPOM_SPBC14F5.10C, SPOM_SPBC15C4.06C, SPOM_SPBC18E5.08, SPOM_SPBC25B2.03, SPOM_SPBC32F12.07C, SPOM_SPBC3H7.05C, SPOM_SPBC577.03C, SPOM_SPBP4H10.07, SPOM_SPCC1739.01, SPOM_SPCC4G3.12C, SPOM_SPCC550.08, sst4,
swf1, taf1, uba2, ubc1, ubc11, ubc12, ubc13, ubc14, ubc15, ubc16, ubc4, ubc6, ubc7, ubc8, ubr1, ubr11, ufd2, vps11
